# IgE receptor activity

Organism: Xenopus tropicalis
Source: Gene Ontology annotations
Aspect: molecular function
Evidence codes: IBA biological aspect of ancestor

Combining with an immunoglobulin of the IgE isotype via the Fc region, and transmitting the signal from one side of the membrane to the other to initiate a change in cell activity.

Genes annotated directly (1):
- fcer1g (Fc epsilon receptor Ig): enables, IBA

Identifier: GO:0019767
Parent terms: is a immunoglobulin receptor activity
